acetylcholine-gated channel complex
Homo sapiens, Harmonizome dataset GO Cellular Component Annotations 2025

A homo- or hetero-pentameric protein complex that forms a transmembrane channel through which ions may pass in response to acetylcholine binding. (Gene Ontology, GO_0005892)

Link: http://amigo.geneontology.org/amigo/term/GO:0005892
Set type: cellular component
Association: gene-cellular component associations from curated gene annotations
Measurement: association by literature curation

Genes (16):
CHRND, CHRFAM7A, CHRNA2, CHRNB4, CHRNA9, CHRNA1, STXBP5, CHRNA3, CHRNB1, CHRNA4, CHRNE, CHRNA6, CHRNB3, CHRNB2, CHRNG, CHRNA5
